# regulation of neurogenesis

Organism: Rattus norvegicus
Source: Gene Ontology annotations
Aspect: biological process
Further genes annotated only to more specific terms: 433
Evidence codes: IBA biological aspect of ancestor; IEA electronic annotation; IGI genetic interaction; IMP mutant phenotype; ISO sequence orthology; ISS sequence or structural similarity

Any process that modulates the frequency, rate or extent of neurogenesis, the generation of cells in the nervous system.

Genes annotated directly (8):
- Pax6 (paired box 6): acts upstream of or within, ISO | involved in, IMP PMID:16164600; IEA
- Dll1 (delta like canonical Notch ligand 1): acts upstream of or within, ISO | involved in, ISS; ISO
- Hes5 (hes family bHLH transcription factor 5): acts upstream of or within, ISO | involved in, ISS; IBA
- Ptk2 (protein tyrosine kinase 2): involved in, IEA
- Ascl1 (achaete-scute family bHLH transcription factor 1): acts upstream of or within, ISO | involved in, IBA
- Il1b (interleukin 1 beta): involved in, IGI with Cx3cr1 PMID:20018408
- Hes3 (hes family bHLH transcription factor 3): acts upstream of or within, ISO | involved in, IBA
- Hes1 (hes family bHLH transcription factor 1): acts upstream of or within, ISO | involved in, IBA

Genes annotated directly: involved in, IBA (9):
Ascl2, Bhlhe40, Bhlhe41, Helt, Hes2, Hes6, Hey1, Hey2, Heyl

Genes annotated directly: acts upstream of or within, ISO (14):
- Chd7 (chromodomain helicase DNA binding protein 7)
- Dicer1 (dicer 1 ribonuclease III)
- Dll4 (delta like canonical Notch ligand 4)
- Ezh2 (enhancer of zeste 2 polycomb repressive complex 2 subunit)
- Ferd3l (Fer3-like bHLH transcription factor)
- Hoxb3 (homeo box B3)
- Jade2 (jade family PHD finger 2)
- Kdm1a (lysine demethylase 1A)
- Nf2 (NF2, moesin-ezrin-radixin like (MERLIN) tumor suppressor)
- Notch1 (notch receptor 1)
- Pou4f1 (POU class 4 homeobox 1)
- Sox2 (SRY-box transcription factor 2)
- Yap1 (Yes1 associated transcriptional regulator)
- Zfp335 (zinc finger protein 335)

Genes annotated directly: involved in, ISO (7):
- Hltf (helicase-like transcription factor)
- Dock7 (dedicator of cytokinesis 7)
- Fezf2 (Fez family zinc finger 2)
- Wnt3 (Wnt family member 3)
- S100a10 (S100 calcium binding protein A10)
- Nos1 (nitric oxide synthase 1)
- Anxa2 (annexin A2)

Genes annotated directly: involved in, IEA; ISO (4):
- Fezf1 (Fez family zinc finger 1)
- Prune1 (prune exopolyphosphatase 1)
- Rlim (ring finger protein, LIM domain interacting)
- Ythdf2 (YTH N6-methyladenosine RNA binding protein F2)

Genes annotated directly: involved in, ISS; ISO (7):
- Fxr1 (FMR1 autosomal homolog 1)
- Mest (mesoderm specific transcript)
- Hmgb2l2 (high mobility group box 2 like 2)
- Hmgb2l1 (high mobility group box 2-like 1)
- Hmgb2 (high mobility group box 2)
- Per2 (period circadian regulator 2)
- Bmal1 (basic helix-loop-helix ARNT like 1)

Identifier: GO:0050767
Parent terms: is a regulation of nervous system development; is a regulation of cell development
Regulates: regulates neurogenesis
Child terms with annotated genes: regulation of gliogenesis (153); negative regulation of neurogenesis (164); positive regulation of neurogenesis (321)
